# LINC01230

Organism: Homo sapiens
Source: Enrichr library lncHUB lncRNA Co-Expression
Set type: genes whose expression correlates most with the named gene across public RNA-seq samples
Resource: https://amp.pharm.mssm.edu/lnchub/

Genes (100):
AVPR1A GALNT17 TANGO2 ARL6 SLC4A1 ATP6V0D2 CA12 RNF152 RTP2 SLC4A9 KRTAP5-3 GABARAPL1 AMPD3 CKMT2 PXK RCAN2 MOB1B CR1L GPRC6A KRTAP5-8 INSYN1 ATP6AP2 ATP6V0A4 OR1L8 TMEM61
PPARGC1A CLCNKB TRIM50 CNTNAP5 ATP6V1G3 SMIM34 LOC107983987 TIMD4 KIF21A SLC43A2 OXCT1 DUSP15 PRKAG2 LAMB4 GPAT3 NRG2 MUC20 SYT17 LIN7A SLC39A13 OGDHL LRRC14B SLC16A7 NNT ACAT1
FGF9 STAP1 ATP6V1B1 ATP6V1D CLDN8 ZDHHC23 MYO1H ATP6V0C CLNK MYZAP KLK15 KATNAL2 TBC1D1 KIF13B LRIT3 THSD7A NR3C2 PTGER3 BSND PACRG ODAD3 TMEM51 PCNX4 TMEM255A RHBG
TMEM213 TMEM38A ERP27 PRDM4 TMEM116 DMRT2 HAGHL ESRRA SMIM5 PLA2G4F DEFB1 TFCP2L1 TBC1D14 HSD11B2 ATP6V1A FOXI1 KLHL3 PVALB KRTAP5-7 GCOM1 HEPACAM2 ACSS3 PLCG2 SCIN FOXI2
